efflux transmembrane transporter activity
Mus musculus, Gene Ontology annotations

Enables the transfer of a specific substance or related group of substances from the inside of the cell to the outside of the cell across a membrane.

Identifier: GO:0015562
Synonyms: efflux permease activity; efflux transporter activity
Parent terms: is a transmembrane transporter activity
Child terms with annotated genes: monoatomic cation efflux transmembrane transporter activity (2); borate efflux transmembrane transporter activity (1)
Aspect: molecular function
Evidence codes: IBA biological aspect of ancestor; IDA direct assay; IEA electronic annotation; IMP mutant phenotype; ISO sequence orthology; ISS sequence or structural similarity

Genes annotated directly (10):
- Abcb1a (ATP-binding cassette, sub-family B member 1A): enables, IMP (occurs in apical plasma membrane; has input huperzine A) PMID:28587984; ISO
- Gja1 (gap junction protein, alpha 1): enables, IMP (has input glutathione; occurs in astrocyte) PMID:26200696; IMP (has input peptidyl-glutamate; occurs in astrocyte) PMID:26200696
- Xpr1 (xenotropic and polytropic retrovirus receptor 1): enables, ISS; IBA; IEA; ISO
- Abcb1b (ATP-binding cassette, sub-family B member 1B): enables, ISO
- Abcg2 (ATP binding cassette subfamily G member 2 (Junior blood group)): enables, IMP PMID:17145775; IBA; ISO; IEA
- Abcg3 (ATP binding cassette subfamily G member 3): enables, IBA; IEA; ISO
- Slc26a6 (solute carrier family 26, member 6): enables, IDA PMID:12217875
- Slc29a4 (solute carrier family 29 (nucleoside transporters), member 4): enables, ISS; IEA; ISO
- Slc17a3 (solute carrier family 17 (sodium phosphate), member 3): enables, ISS; ISO
- Abcc1 (ATP-binding cassette, sub-family C member 1): enables, IMP (has input glutathione; occurs in astrocyte) PMID:26200696; ISO; IEA

Genes annotated directly: enables, IEA; ISO (6):
- Abcb6 (ATP-binding cassette, sub-family B member 6)
- Abcb5 (ATP-binding cassette, sub-family B member 5)
- Slc22a2 (solute carrier family 22 (organic cation transporter), member 2)
- Slc27a1 (solute carrier family 27 (fatty acid transporter), member 1)
- Abcc4 (ATP-binding cassette, sub-family C member 4)
- Abcc5 (ATP-binding cassette, sub-family C member 5)

Further genes annotated to more specific terms (3):
Slc30a5 Slc39a9 Slc4a11
